Gene set: Wnt signaling pathway
Species: Danio rerio
Database: FishEnrichr library Phenotype GeneRIF Predicted zscore
Set type: genes predicted for the term from their co-expression with genes already linked to it

Genes (108):
- akap12b (A-kinase anchoring protein 12b)
- alcamb (activated leukocyte cell adhesion molecule b)
- amotl2a (angiomotin like 2a)
- apela (apelin receptor early endogenous ligand)
- aplnrb (apelin receptor b)
- arf1 (ARF GTPase 1)
- bmp2b (bone morphogenetic protein 2b)
- bms1 (BMS1 ribosome biogenesis factor)
- ccnd1 (cyclin D1)
- cdh5 (cadherin 5)
- cdkn1ca (cyclin dependent kinase inhibitor 1Ca)
- cdx4 (caudal type homeobox 4)
- cers2b (ceramide synthase 2b)
- cldn5a (claudin 5a)
- cnn2 (calponin 2)
- crabp2b (cellular retinoic acid binding protein 2, b)
- csad (cysteine sulfinic acid decarboxylase)
- ddx27 (DEAD-box helicase 27)
- ddx39ab (DExD-box helicase 39Ab)
- dkc1 (dyskerin pseudouridine synthase 1)
- dlc (deltaC)
- dld (deltaD)
- dpy30 (dpy-30 histone methyltransferase complex regulatory subunit)
- dvl2 (dishevelled segment polarity protein 2)
- ednraa (endothelin receptor type Aa)
- efnb2b (ephrin B2b)
- ehd1b (EH domain containing 1b)
- elavl1a (ELAV like RNA binding protein 1a)
- etsrp (ETS1-related protein)
- etv4 (ETS variant transcription factor 4)
- fbl (fibrillarin rRNA 2'-O-methyltransferase)
- flt1 (fms related receptor tyrosine kinase 1)
- flt4 (fms related receptor tyrosine kinase 4)
- foxc1a (forkhead box C1a)
- frem1b (Fras1 related extracellular matrix 1b)
- fzd7a (frizzled class receptor 7a)
- fzd7b (frizzled class receptor 7b)
- gar1 (GAR1 ribonucleoprotein)
- gata2a (GATA binding protein 2a)
- gata6 (GATA binding protein 6)
- gpc4 (glypican 4)
- greb1 (growth regulating estrogen receptor binding 1)
- gsc (goosecoid)
- hdac1 (histone deacetylase 1)
- her1 (hairy-related 1)
- her7 (hairy and enhancer of split related-7)
- her8a (hairy-related 8a)
- hes3 (hes family bHLH transcription factor 3)
- hnf1ba (HNF1 homeobox Ba)
- hspb1 (heat shock protein family B (small) member 1)
- id1 (inhibitor of DNA binding 1, HLH protein)
- igf2bp1 (insulin like growth factor 2 mRNA binding protein 1)
- irx7 (iroquois homeobox 7)
- kdrl (kinase insert domain receptor like)
- kri1 (KRI1 homolog)
- krt8 (keratin 8)
- lama1 (laminin subunit alpha 1)
- lamb1a (laminin subunit beta 1a)
- lft1 (lefty1)
- lyve1b (lymphatic vessel endothelial hyaluronic receptor 1b)
- meox1 (mesenchyme homeobox 1)
- metap2b (methionyl aminopeptidase 2b)
- msgn1 (mesogenin 1)
- msna (moesin a)
- mych (myelocytomatosis oncogene homolog)
- myf5 (myogenic factor 5)
- nipblb (NIPBL cohesin loading factor b)
- nkx2.7 (NK2 transcription factor related 7)
- nog1 (noggin 1)
- nop10 (NOP10 ribonucleoprotein homolog (yeast))
- nrarpa (NOTCH regulated ankyrin repeat protein a)
- nucleolin (nucleolin multifunctional protein)
- olig4 (oligodendrocyte transcription factor 4)
- otx2a (orthodenticle homeobox 2a)
- pes1 (pescadillo ribosomal biogenesis factor 1)
- pnn (pinin, desmosome associated protein)
- psenen (presenilin enhancer, gamma-secretase subunit)
- qkia (QKI, KH domain containing, RNA binding a)
- rbmx (RNA binding motif protein X-linked)
- ren (renin)
- ripply1 (ripply transcriptional repressor 1)
- ruvbl2 (RuvB-like AAA ATPase 2)
- ryk (receptor like tyrosine kinase)
- sae1 (SUMO1 activating enzyme subunit 1)
- selenoh (selenoprotein H)
- sfrp1a (secreted frizzled-related protein 1a)
- slc26a6l1 (solute carrier family 26 member 6, like 1)
- slc43a1a (solute carrier family 43 member 1a)
- slc4a2a (solute carrier family 4 member 2a)
- smarca4a (SWI/SNF related BAF chromatin remodeling complex subunit ATPase 4a)
- smo (smoothened, frizzled class receptor)
- snai1a (snail family zinc finger 1a)
- snu13b (SNU13 homolog, small nuclear ribonucleoprotein b (U4/U6.U5))
- snw1 (SNW domain containing 1)
- sox18 (SRY-box transcription factor 18)
- sox3 (SRY-box transcription factor 3)
- sox7 (SRY-box transcription factor 7)
- ssrp1a (structure specific recognition protein 1a)
- stab2 (stabilin 2)
- tbx16 (T-box transcription factor 16)
- tie1 (tyrosine kinase with immunoglobulin-like and EGF-like domains 1)
- tmem88a (transmembrane protein 88 a)
- tp53 (tumor protein p53)
- vox (ventral homeobox)
- wls (Wnt ligand secretion mediator)
- wnt5b (wingless-type MMTV integration site family, member 5b)
- yap1 (Yes1 associated transcriptional regulator)
- ybx1 (Y box binding protein 1)
